Organism: Pseudomonas aeruginosa PAO1
Source: Gene Ontology annotations
Aspect: molecular function
Evidence codes: IBA biological aspect of ancestor; IEA electronic annotation

Genes annotated directly (1):
- prs (ribose-phosphate pyrophosphokinase): enables, IEA; IBA

GO term: ribose phosphate diphosphokinase activity
Catalysis of the reaction: D-ribose 5-phosphate + ATP = 5-phospho-alpha-D-ribose 1-diphosphate + AMP + 2 H+.
Identifier: GO:0004749
Synonyms: ribose-phosphate pyrophosphokinase activity
Parent terms: is a diphosphotransferase activity
